# regulation of muscle contraction (GO:0006937)

Organism: Caenorhabditis elegans
Source: WormEnrichr library GO Biological Process GeneRIF Predicted zscore
Set type: genes predicted for the term from their co-expression with genes already linked to it

Genes (200):
acy-1, aex-3, afd-1, agr-1, ajm-1, alg-1, apl-1, asd-2, atf-2, atgp-1, B0198.3, B0353.1, B0393.5, bam-2, bicd-1, bug-1, C02B10.3, C06B8.7, C08G9.2, C09F5.1, C11E4.6, C29H12.6, C35E7.4, cbp-1, ccep-290,
cdh-1, cdh-3, cdh-9, ceh-48, cest-16, cfi-1, chd-7, che-3, chts-1, clc-6, clc-8, clec-78, col-121, col-76, crb-1, cutl-28, cwn-2, D2005.6, daf-19, ddr-1, ddr-2, del-2, dep-1, dex-1, din-1,
dip-2, dlg-1, dpy-17, dpy-21, dsh-1, dys-1, eat-16, ebax-1, egl-19, egl-30, egl-46, ephx-1, eva-1, exc-7, F07C6.4, F10G8.8, F11D5.1, F14B4.1, F14B8.5, F25F8.1, F26F12.3, F33G12.6, F42C5.9, F43B10.1, F46H5.4,
F47G4.4, F52G3.1, F53B3.5, F54E4.3, F57A8.1, fhod-1, fln-2, fmi-1, fmil-1, frm-2, frm-3, frm-5.1, ftt-2, gei-13, gid-2, gldi-7, gldi-9, gogo-1, gpb-1, grdn-1, hbl-1, hlb-1, hum-4, ifa-3, igcm-1,
inx-1, inx-5, jac-1, jmjd-3.1, jph-1, K09F5.6, klc-2, ldb-1, let-526, lin-17, lin-59, lrch-1, ltd-1, mab-20, madd-2, magi-1, magu-2, magu-4, max-1, mig-10, mig-15, mig-6, miz-1, nab-1, ncam-1,
ncx-3, nlr-1, nsy-4, osg-1, pac-1, plx-2, pqn-73, pros-1, ptp-1, ptp-3, ptr-25, R03H10.2, rga-2, rhgf-2, rig-1, rig-3, rpm-1, rrc-1, rsf-1, sax-3, scd-1, sdn-1, set-19, shn-1, slo-1,
sma-9, spc-1, sup-12, sup-37, syd-1, syd-2, syd-9, syg-1, syg-2, T14B1.1, T19C4.1, T20F5.4, T28D6.4, tag-273, tag-278, ten-1, tln-1, tmc-2, toca-1, tsp-17, ttbk-7, ttx-1, ttyh-1, twk-11, uig-1,
unc-112, unc-115, unc-33, unc-44, unc-53, unc-6, unc-70, unc-73, unc-83, vab-3, W03G11.4, W06F12.2, W06H8.6, wrk-1, Y39G10AR.11, Y43F8C.3, Y64G10A.7, Y67D8C.9, Y97E10AR.1, zag-1, zfh-2, zfp-1, ZK1010.8, ZK287.1, zoo-1
